ATR-ATRIP complex
Candida parapsilosis CDC317, Gene Ontology annotations

A protein complex that contains the protein kinase ATR and ATR-interacting protein (ATRIP) and binds single-stranded DNA; ssDNA binding affinity is increased in the presence of replication protein A.

Identifier: GO:0070310
Parent terms: is a nuclear protein-containing complex
Aspect: cellular component
Evidence codes: IEA electronic annotation

Genes annotated directly (1):
- MEC1 (protein kinase): part of, IEA
